# developmental and epileptic encephalopathy 39

Organism: Drosophila melanogaster
Source: Alliance of Genome Resources disease annotations
Evidence codes: IEA electronic annotation

A developmental and epileptic encephalopathy characterized by global developmental delay apparent in early infancy, early-onset seizures, hypotonia, poor motor function, and hypomyelination in the brain that has material basis in mutation in the SLC25A12 gene on chromosome 2q31.

Associated genes (1):
- aralar1 (aralar1): implicated via orthology, IEA based on SLC25A12 (Hsa), Slc25a12 (Mmu)

Identifier: DOID:0080349
Synonyms: AGC1 deficiency; aspartate-glutamate carrier 1 deficiency; DEE39; early infantile epileptic encephalopathy 39; EIEE39; epileptic encephalopathy with global cerebral demyelination
Parent terms: is a early infantile epileptic encephalopathy; is a autosomal recessive disease; is a developmental and epileptic encephalopathy; is a mitochondrial metabolism disease; is a Hereditary Central Nervous System Demyelinating Diseases
